Relations of Homo sapiens BEST1 in curated interaction databases, through Pathway Commons

BEST1 interacts with DNAJC5 (IntAct/BioGRID) [PMID 29997244]; FXYD6 (BioGRID) [PMID 32296183]; HNRNPL (BioGRID) [PMID 28611215]; MS4A13 (IntAct/BioGRID) [PMID 32296183]; NEDD4L (BioGRID) [PMID 31036321]; PPP2CA (BioGRID) [PMID 12058047]; PPP2R5A (HPRD) [PMID 12058047]; RPLP2 (IntAct/BioGRID) [PMID 30021884].